Set: HGS
Species: Homo sapiens
Database: Harmonizome dataset Hub Proteins Protein-Protein Interactions
Description: hepatocyte growth factor-regulated tyrosine kinase substrate. The protein encoded by this gene regulates endosomal sorting and plays a critical role in the recycling and degradation of membrane receptors. The encoded protein sorts monoubiquitinated membrane proteins into the multivesicular body, targeting these proteins for lysosome-dependent degradation. [provided by RefSeq, Dec 2010] (NCBI Entrez Gene Database, 9146)
Link: http://www.ncbi.nlm.nih.gov/gene/9146
Set type: hub protein
Association: protein-hub protein associations from aggregated protein-protein interaction data
Measurement: association by data aggregation

Genes (109):
- ACLY (ATP citrate lyase)
- AHCYL1 (adenosylhomocysteinase like 1)
- APC (APC regulator of Wnt signaling pathway)
- APLP2 (amyloid beta precursor like protein 2)
- APP (amyloid beta precursor protein)
- ARL6IP1 (ARL6 interacting reticulophagy regulator 1)
- ATP1A1 (ATPase Na+/K+ transporting subunit alpha 1)
- ATP2A2 (ATPase sarcoplasmic/endoplasmic reticulum Ca2+ transporting 2)
- BEGAIN (brain enriched guanylate kinase associated)
- BRINP3 (BMP/retinoic acid inducible neural specific 3)
- BSG (basigin (Ok blood group))
- CASK (calcium/calmodulin dependent serine protein kinase)
- CBS (cystathionine beta-synthase)
- CCDC33 (coiled-coil domain containing 33)
- CEP55 (centrosomal protein 55)
- CLPB (ClpB family mitochondrial disaggregase)
- CLTC (clathrin heavy chain)
- CRMP1 (collapsin response mediator protein 1)
- DAZAP2 (DAZ associated protein 2)
- DCTN2 (dynactin subunit 2)
- DECR1 (2,4-dienoyl-CoA reductase 1)
- DLG4 (discs large MAGUK scaffold protein 4)
- EGFR (epidermal growth factor receptor)
- EHMT2 (euchromatic histone lysine methyltransferase 2)
- EPS15 (epidermal growth factor receptor pathway substrate 15)
- ESRRG (estrogen related receptor gamma)
- EXOC7 (exocyst complex component 7)
- EXOC8 (exocyst complex component 8)
- GFAP (glial fibrillary acidic protein)
- GFI1B (growth factor independent 1B transcriptional repressor)
- GGA1 (golgi associated, gamma adaptin ear containing, ARF binding protein 1)
- GGA2 (golgi associated, gamma adaptin ear containing, ARF binding protein 2)
- GGA3 (golgi associated, gamma adaptin ear containing, ARF binding protein 3)
- GKAP1 (G kinase anchoring protein 1)
- HAP1 (huntingtin associated protein 1)
- HNRNPDL (heterogeneous nuclear ribonucleoprotein D like)
- HSPA8 (heat shock protein family A (Hsp70) member 8)
- IL2RB (interleukin 2 receptor subunit beta)
- ILKAP (ILK associated serine/threonine phosphatase)
- ITCH (itchy E3 ubiquitin protein ligase)
- KRT18 (keratin 18)
- KRT19 (keratin 19)
- LCK (LCK proto-oncogene, Src family tyrosine kinase)
- LDOC1 (LDOC1 regulator of NFKB signaling)
- LINC00265 (long independently transcribed non-coding RNA 265)
- LURAP1 (leucine rich adaptor protein 1)
- LYST (lysosomal trafficking regulator)
- MAP3K10 (mitogen-activated protein kinase kinase kinase 10)
- MAP3K7 (mitogen-activated protein kinase kinase kinase 7)
- MARK4 (microtubule affinity regulating kinase 4)
- MAT2A (methionine adenosyltransferase 2A)
- MED7 (mediator complex subunit 7)
- MEST (mesoderm specific transcript)
- MET (MET proto-oncogene, receptor tyrosine kinase)
- MIF4GD (MIF4G domain containing)
- MTHFD1L (methylenetetrahydrofolate dehydrogenase (NADP+ dependent) 1 like)
- NEDD4 (NEDD4 E3 ubiquitin protein ligase)
- NEDD8 (NEDD8 ubiquitin like modifier)
- NF2 (NF2, moesin-ezrin-radixin like (MERLIN) tumor suppressor)
- NMI (N-myc and STAT interactor)
- OSBPL5 (oxysterol binding protein like 5)
- PAK1 (p21 (RAC1) activated kinase 1)
- PELP1 (proline, glutamate and leucine rich protein 1)
- PFKM (phosphofructokinase, muscle)
- PIK3R1 (phosphoinositide-3-kinase regulatory subunit 1)
- PLD3 (phospholipase D family member 3)
- PPP1R16A (protein phosphatase 1 regulatory subunit 16A)
- PPP1R7 (protein phosphatase 1 regulatory subunit 7)
- PTCD3 (pentatricopeptide repeat domain 3)
- RDX (radixin)
- RHOBTB3 (Rho related BTB domain containing 3)
- RPS27A (ribosomal protein S27a)
- RPS3A (ribosomal protein S3A)
- RSU1 (Ras suppressor protein 1)
- SCAMP3 (secretory carrier membrane protein 3)
- SCRN1 (secernin 1)
- SF3B3 (splicing factor 3b subunit 3)
- SMAD2 (SMAD family member 2)
- SMAD3 (SMAD family member 3)
- SNAP25 (synaptosome associated protein 25)
- SNX1 (sorting nexin 1)
- STAM (signal transducing adaptor molecule)
- STAM2 (signal transducing adaptor molecule 2)
- STXBP1 (syntaxin binding protein 1)
- SUN2 (Sad1 and UNC84 domain containing 2)
- TADA2A (transcriptional adaptor 2A)
- TIMMDC1 (translocase of inner mitochondrial membrane domain containing 1)
- TJP2 (tight junction protein 2)
- TMCC2 (transmembrane and coiled-coil domain family 2)
- TOM1 (target of myb1 membrane trafficking protein)
- TOM1L1 (target of myb1 like 1 membrane trafficking protein)
- TRAP1 (TNF receptor associated protein 1)
- TSG101 (tumor susceptibility 101)
- TUBB (tubulin beta class I)
- TUBB2A (tubulin beta 2A class IIa)
- UBA1 (ubiquitin like modifier activating enzyme 1)
- UBA52 (ubiquitin A-52 residue ribosomal protein fusion product 1)
- UBB (ubiquitin B)
- UBC (ubiquitin C)
- UBE2I (ubiquitin conjugating enzyme E2 I)
- UBQLN1 (ubiquilin 1)
- UBQLN4 (ubiquilin 4)
- USHBP1 (USH1 protein network component harmonin binding protein 1)
- VMP1 (vacuole membrane protein 1)
- VPS37A (VPS37A subunit of ESCRT-I)
- VPS37C (VPS37C subunit of ESCRT-I)
- VPS37D (VPS37D subunit of ESCRT-I)
- VPS4A (vacuolar protein sorting 4 homolog A)
- ZNF302 (zinc finger protein 302)
